ZBTB4 (zinc finger and BTB domain containing 4)
Homo sapiens, ChEA3 tissue library, prostate

Content: genes co-expressed with the factor in samples of this tissue

Co-expressed genes (300):
SLC12A4, ADGRA2, STAT6, FBLN1, ARHGEF17, PIP5K1C, TAGLN, DMPK, CBX7, TIMP2, GSN, ZNF423, LTBP4, ADCY5, RBPMS, KANK2, TNS1, TIMP3, CNN1, MYO15B, ACTG2, SYNPO, TEAD3, ADAM33, DMWD,
ADD1, LENG8, SYMPK, CSRP1, CLIP3, SPEG, BOC, NUCB1, SNX33, LIMS2, SGSM2, SORBS3, ZSCAN18, TNS2, FLNA, LRP1, HIC1, ACTA2, DENND2B, SH2B1, MLLT6, IRAG1, TNRC18, MBD6, SNRNP70,
CIC, COL18A1, JPH2, SRF, NXPH3, RASL12, PNMA8B, EZH1, LCAT, MYLK, PML, ATF6B, ELN, SMTN, MYOCD, DTX3, ARHGEF40, TPM2, SFRP1, HDAC5, ZC3H7B, SAMD4B, STAT5B, COL14A1, AOC3,
FAIM2, JPH4, FNBP1, CALCOCO1, EMILIN1, KANK1, NLRP1, MMP2, PRKD2, THSD4, CRY2, ZNF516, SETD1B, PACS1, ITGA7, KMT2B, CRISPLD2, ARHGEF1, LTBP3, MEF2D, PTGIS, PDGFRB, PLEKHO2, C1S, MATN2,
PLIN4, TRANK1, COL27A1, IGFBP4, MYH11, PALM, SVIL, ACACB, FCGRT, PER1, SEMA4C, FOXP4, MSRB3, WNT5B, PHLDB1, NFATC4, WFDC1, FOXF1, PARVA, KSR1, FGFR1, GAS6, CTDSP2, TCF21, PCDH10,
NISCH, FBLN5, NCOR2, PDLIM7, PPP1R12C, PALLD, ALDH1A2, MXRA7, COL4A2, CRTC3, MXRA5, GABBR1, SLC27A1, MRC2, PBX2, PKD1, MAN2C1, DAAM2, IGFBP5, ANGPTL2, TMEM63A, CTIF, CASKIN2, NFASC, MEGF8,
FZD7, SORBS1, ACCS, PCDHGC3, MAU2, BICRA, ITIH5, A2M, MEIS3, RARA, CREBBP, CACNA1C, TUBGCP6, SYNE1, TEP1, CYTH1, FOS, TNFSF12, SYNPO2, DOCK6, EGLN2, PARM1, PLEKHG2, PGM5, KCTD10,
ITPKB, FHIP2B, MEIS1, SPARCL1, ARHGAP1, FURIN, ASB2, BCAM, TTLL3, NLGN2, EBF4, CACNA1H, ZFP36L1, NECTIN2, RBFOX2, MASP1, KCNMB1, GPRASP1, LDB3, TSPAN18, SDK2, PPP1R12B, SIDT2, MAPK8IP3, RASD2,
SMG6, FBXW4, MYL9, RIN3, NATD1, SYNGR1, POU6F1, CYB5R3, JUND, JUNB, FAM107A, COL4A4, TRAPPC12, DACT1, VAMP2, P2RX1, ATG16L2, NCKAP5L, SLC23A2, FHOD3, RP11-958N24.1, TLN1, KDM5D, FBRS, TGFB1I1,
TRIM56, CYTH2, PKD1P6, LZTS2, NR2F1, ZFP36L2, C1R, SOD3, MECP2, MCAM, MN1, PPP1R13B, HGSNAT, TNXB, PYGM, COL16A1, DNAJB5, SOX10, PHF1, TPM1, SPTBN1, SETBP1, PRRT2, DUSP1, ZBTB47,
FOSL2, ABR, MGRN1, APCDD1, NLGN3, PLEKHM1P1, IL4R, PLXNA3, SERPING1, ADAMTS10, NR4A1, AKNA, SNED1, SYT7, TSPAN9, TOM1L2, KMT2D, HDAC7, SLC8A1, TP53INP2, GALNS, MYO1F, DLGAP4, COL15A1, SSC5D,
SIK3, MFAP4, GTF2IRD2B, EHBP1L1, ROR2, PODN, ISLR, TRPM4, VAMP1, PNPLA7, PLXNB2, KLHL29, PITPNM3, FMNL3, TP53I11, GALNT17, PARP6, SPTAN1, ENG, CDC42EP3, TSHZ3, HSPB6, GIGYF1, SIX5, DCN
